Organism: Homo sapiens
Source: Probes & Drugs

Targets (18):
- HTR5A (5-hydroxytryptamine receptor 5A): biochemical pActivity 5.96
- HTR2B (5-hydroxytryptamine receptor 2B): biochemical pActivity 7.37
- HRH2 (histamine receptor H2): biochemical pActivity 5.85
- DRD3 (dopamine receptor D3): biochemical pActivity 6.06
- ADRA2B (adrenoceptor alpha 2B): biochemical pActivity 6.02
- HTR2A (5-hydroxytryptamine receptor 2A): biochemical pActivity 6.74
- OPRK1 (opioid receptor kappa 1): biochemical pActivity 5.85
- HTR2C (5-hydroxytryptamine receptor 2C): biochemical pActivity 6.79
- HRH1 (histamine receptor H1): biochemical pActivity 6.04
- CASR (calcium sensing receptor): allosteric modulator, modulator; biochemical pActivity 6.5; cellular pActivity 6.9; drug target
- GPR65 (G protein-coupled receptor 65): cellular pActivity 5.66
- TMEM97 (transmembrane protein 97): biochemical pActivity 7.13
- SIGMAR1 (sigma receptor chaperone 1): biochemical pActivity 7.38
- OPRM1 (opioid receptor mu 1): biochemical pActivity 5.66
- SLC6A2 (solute carrier family 6 member 2): biochemical pActivity 5.71
- ADRA2C (adrenoceptor alpha 2C): biochemical pActivity 5.8
- HTR6 (5-hydroxytryptamine receptor 6): biochemical pActivity 5.63
- HTR1A (5-hydroxytryptamine receptor 1A): biochemical pActivity 5.84

Compound: tecalcet
